Organism: Canis lupus familiaris
Source: Gene Ontology annotations
Aspect: biological process
Evidence codes: IEA electronic annotation

Genes annotated directly (1):
- NAGK (N-acetylglucosamine kinase): involved in, IEA

GO term: positive regulation of nucleotide-binding oligomerization domain containing 2 signaling pathway
Any process that activates or increases the frequency, rate, or extent of the nucleotide-binding oligomerization domain containing 2 (NOD2) pathway.
Identifier: GO:0070434
Synonyms: positive regulation of NOD2 signaling pathway; positive regulation of nucleotide-binding oligomerization domain containing 2 signalling pathway
Parent terms: is a positive regulation of nucleotide-binding domain, leucine rich repeat containing receptor signaling pathway; is a regulation of nucleotide-binding oligomerization domain containing 2 signaling pathway
Regulates: positively regulates nucleotide-binding oligomerization domain containing 2 signaling pathway
